Compound: DNDI1417601
Species: Homo sapiens
Database: DGIdb

Targets (9):
- BAZ2B (bromodomain adjacent to zinc finger domain 2B): DTC
- EHMT2 (euchromatic histone lysine methyltransferase 2): DTC
- GMNN (geminin DNA replication inhibitor): DTC
- HTT (huntingtin): DTC
- IDH1 (isocitrate dehydrogenase (NADP(+)) 1): DTC
- KDM4A (lysine demethylase 4A): DTC
- PLK1 (polo like kinase 1): DTC
- PPP1CA (protein phosphatase 1 catalytic subunit alpha): DTC
- SMAD3 (SMAD family member 3): DTC
